Organism: Homo sapiens
Source: Enrichr library PhenGenI Association 2021
Set type: genes mapped to variants associated with a trait
Resource: https://www.ncbi.nlm.nih.gov/gap/phegeni

Genes (93):
ADIPOR1P2, AKAP6, APIP, ATF7IP, AUH, BABAM2, BARX2, BCL11A, BTF3P7, CASC8, CLIC4P1, CLIC5, CLN3, CLPTM1L, COMMD3, DLEU1, DYNLRB2, EIF2S3, FGFR2, FTH1P21, GLIS2, HNF1B, IGF1, JAZF1, KIF17,
KLF8, KLHL15, KLK15, KLK2, KLK3, KLKP1, LDB2, LINC00485, LINC01095, LINC01107, LINC01139, LINC01153, LINC03103, LMO4, LMO7, MAF, MDGA1, MKX, MMP7, MRPS18A, MSMB, NAA16, NDUFB8P3, NKX3-1, NRXN3,
NUCKS1, NUPR1, ODAD2, OSTF1P1, OTX1, PDGFC, PHF19, PRORP, RAB29, RAI2, RNA5SP28, RNA5SP471, RNASEH2B-AS1, RPL19P16, RPL23AP61, RPL31P45, RPL36AP10, RRAGB, RREB1, SCHLAP1, SERPINA3, SGF29, SINHCAFP3, SIPA1L3, SLC25A37,
SLC41A1, SLC45A3, SLC6A3, SUMO2P2, SYK, TBX3, TFAP4, TLR4, TPT1P9, TUBAP1, TWIST2, TXLNG, VEGFA, VN2R20P, WDR11, YWHAQP9, ZBTB38, ZNF827

Gene list: Prostate-Specific Antigen
